Organism: Danio rerio
Source: FishEnrichr library Anatomy GeneRIF
Set type: genes linked to the term through PubMed papers that mention both

Genes (10):
- tmsb4x (thymosin beta 4 X-linked)
- prkci (protein kinase C, iota)
- hmmr (hyaluronan mediated motility receptor)
- tgfb1b (transforming growth factor, beta 1b)
- prkcz (protein kinase C, zeta)
- tgfb1a (transforming growth factor, beta 1a)
- vegfaa (vascular endothelial growth factor Aa)
- nrg1 (neuregulin 1)
- notch1a (notch receptor 1a)
- tgfb3 (transforming growth factor, beta 3)

Set: cardiac mesenchymal cell
